Organism: Saccharomyces cerevisiae S288C
Source: Gene Ontology annotations
Aspect: biological process
Evidence codes: IDA direct assay; IEA electronic annotation; IMP mutant phenotype

Genes annotated directly (7):
- DSK2 (ubiquitin domain-containing protein DSK2): involved in, IMP (has input CPS1) PMID:29444958
- EGO2 (Ego2p): involved in, IMP (has input SLM4) PMID:26206314
- MEH1 (Meh1p): involved in, IMP (has input SLM4) PMID:26206314
- NPL4: involved in, IMP (has input CPS1) PMID:29444958
- RCR2 (Rcr2p): involved in, IDA PMID:32421152
- UFD1 (polyubiquitin-binding protein UFD1): involved in, IMP (has input CPS1) PMID:29444958
- YPT7 (Rab family GTPase YPT7): involved in, IMP PMID:22593205

Genes annotated directly: involved in, IEA (5):
SNF8, SRN2, STP22, VPS15, VPS28

Further genes annotated to more specific terms (127):
APE1, APL5, APL6, APM3, APS3, ARL1, ARP2, ATG1, ATG10, ATG11, ATG12, ATG13, ATG14, ATG16, ATG18, ATG2, ATG20, ATG21, ATG23, ATG27, ATG3, ATG34, ATG4, ATG41, ATG5,
ATG7, ATG8, ATG9, BET3, BOR1, BRO1, BSD2, CCZ1, CDC48, COG1, COG2, COG3, COG4, COG5, COG6, COG7, COG8, COS1, COS10, COS12, COS2, COS3, COS4, COS5, COS6,
COS7, COS8, COS9, DDI1, DID2, EAR1, GGA1, GGA2, GTR1, GTR2, HFL1, HSE1, LOA1, MMS2, MON1, MON2, MVB12, MVP1, PEP1, PEP12, PEP4, RAS2, ROY1, RSP5, SNX4,
SPL2, SSH4, TLG2, TRE1, TRE2, TRS130, TRS85, UBC13, VAC14, VAC7, VAC8, VAM7, VID24, VMA3, VPH1, VPS1, VPS13, VPS16, VPS21, VPS25, VPS27, VPS3, VPS30, VPS33, VPS36,
VPS41, VPS45, VPS51, VPS52, VPS53, VPS54, VPS61, VPS62, VPS63, VPS64, VPS65, VPS68, VPS69, VPS70, VPS71, VPS73, VPS8, VPS9, VTH1, VTH2, YNR065C, YNR066C, YPP1, YPT1, YPT52,
YPT53, YPT6

GO term: protein localization to vacuole
A process in which a protein is transported to, or maintained at, a location in a vacuole.
Identifier: GO:0072665
Synonyms: protein localisation to vacuole
Parent terms: is a protein localization to organelle
Child terms with annotated genes: protein targeting to vacuole (107); protein transport to vacuole involved in ubiquitin-dependent protein catabolic process via the multivesicular body sorting pathway (27); protein localization to vacuolar membrane (10)
